KDM2A (lysine demethylase 2A)
Homo sapiens, ChEA3 tissue library, breast

Content: genes co-expressed with the factor in samples of this tissue

Co-expressed genes (300):
SETD1B, EP400, KMT2D, RP11-368P15.1, PRRC2B, PCNX3, CBFA2T2, GGTA2P, DENND1C, CLUHP3, IL3, CTD-2509G16.3, NYX, IQSEC1, SERPINA2, DMC1, SPTBN2, KRT76, RP11-20P5.2, SLAMF1, DAGLB, PURA, SHANK2, MTND2P17, CLRN2,
KRT8P19, SHC1P1, U51561.1, AC062016.2, RP4-562J12.1, R3HDM4, IZUMO1R, DUSP8P2, AC093166.2, DPEP3, CREBBP, RP11-548K12.6, OR2P1P, AC068831.12, RUFY3, CTD-2555K7.3, IMP3P1, POM121L10P, MRPS21P2, OR7A18P, RP11-345P4.11, GAPDHP45, FGFR3P1, NAA40, RP5-998G20.1,
PEAK3, AC114814.2, CICP7, RPSAP34, CH507-236L23.5, SPMAP1, ACNATP, DRD3, AC138035.3, OR51S1, NPAP1P6, C10orf62, SPATA31F2P, AC104131.1, DMRTB1, AC002523.1, RUBCN, OR10H1, ZNF555, HMGN1P2, ACTL7B, SLC4A9, TNRC18P2, PTP4A1P3, UBBP3,
LY6L, RPL34P29, RPSAP66, MARK2P17, AC097523.1, GYG1P1, IL17B, FATE1, OR4B1, GNAT1, RP11-570J4.2, GLUD1P3, IFNA10, LHFPL1, HUWE1, RP1-169K13.3, ECM1P2, IQANK1, TMEM17, KRT74, CAPZA3, AC006130.4, LGI3, RP1-159M24.1, MAGEA10,
PHOX2B, AC006022.4, SRCAP, LA16C-60H5.7, FGF6, SLC25A36P1, OR4A4P, RP13-672B3.5, POU5F1P6, NUS1P3, UGT2A2, IFNLR1, KRTAP10-3, BCAR1P2, GAPDHP23, RP11-548K12.7, GRK2, RP11-395C3.1, ADAMTSL1, TAAR2, AC111200.7, RP11-963H1.1, KRTAP4-5, GLTPD2, DVL3,
BMS1P8, TUT1, RP11-351O2.2, ALG1L15P, ASIC2, KRTAP4-1, RP11-116B19.2, OR6J1, POU2AF3, RP11-289K10.1, TMEM229A, HECTD4, IQCE, BCL9L, OR2L1P, RP11-492D6.3, RP11-6B19.3, CDNF, SIGLEC12, MED13L, TAS1R2, OR1A1, LCN9, TRIM24, POM121L4P,
HIGD1AP14, DNAJB1P1, RP11-959I15.1, NTSR2, RIBC1, AF238378.7, CPT1A, OR4G4P, NR1H3, GOLGA3, POU2F3, MTCL2, CSF2RB, RP11-424C20.2, CASZ1, RP11-420L9.2, RP11-417B4.3, GPR83, AC013399.3, KRTAP5-5, RP11-29B11.5, TIAM1, RALGPS1, AQP2, NKX2-3,
PPP1R26P4, RAB11FIP4, TMEM235, ZC3H12A, CD2, KMT2A, LIPM, RPSAP15, RP11-810H18.1, RP11-344N17.6, CICP19, HMGB3P7, R3HDML, TMEM268, CERK, ATXN1L, EPC1, ADAR, OR2T27, SPDYE2, IGHVII-78-1, DEF6, GSE1, NUTM2D, TMEM97P1,
RP3-341D10.1, PLPP4, AKNA, SRRM2, SOX13, BPIFB4, PRRC2A, CYP4F27P, SERPINH1P1, MARK2, CST13P, PACS1, MPC1L, GLT6D1, RP11-43F13.1, PPP1R13B, PGA5, IGHMBP2, SALL4P6, DUSP8P1, CPSF7, POGZ, R3HDM2, ZAN, ACVR1B,
OR52B6, ZFYVE26, PCDHB5, CNNM4, FAM168A, AL022345.10, ERBB3, SETD5, HCFC1, MNX1, NUP214, WNK1, ANKHD1, PHF8, GOLGA2P4, TESMIN, MAG, SSH3, GLUD1P2, HIF1AN, CANT1, KLF2P1, ANGEL1, RRP7A, NUMA1,
AC008155.1, YLPM1, CACTIN, KIR2DL2, ZNF274, GAPDHP21, GRAMD4P6, FSCN2, KRT27, SPDYE2B, HLA-J, TET3, HNRNPA1P70, SMG1, RP11-1360M22.2, FKBP11, CTNND1, RP11-152F13.13, MTCO1P52, RP11-356C4.6, KCNK4, CCN6, PBX2, RFKP2, KANSL1,
TSC1, ZNF74, RP11-267M23.6, SH3BP5, CTDP1, RP5-903E17.2, SEC16A, REG1B, MTMR4, BICDL1, POLR2A, PDE4C, EEIG1, RP11-5P18.1, KMT2B, RP11-274B21.2, SMCR8, MYLKP1, POM121, OR4A42P, PHC3, EP300, OR2A7, AC005722.4, RNF213
